PCOLCE
Homo sapiens, miEAA, NPInter mature

microRNAs (22):
hsa-miR-2278, hsa-miR-195-3p, hsa-miR-34a-3p, hsa-miR-15b-3p, hsa-miR-3065-3p, hsa-miR-30b-3p, hsa-miR-197-3p, hsa-miR-647, hsa-miR-18b-3p, hsa-miR-18a-3p, hsa-miR-3147, hsa-miR-1268a, hsa-miR-1827, hsa-miR-761, hsa-miR-550a-5p, hsa-miR-615-3p, hsa-miR-214-3p, hsa-miR-646, hsa-miR-625-3p, hsa-miR-922, hsa-miR-486-3p, hsa-miR-2276-3p
